# Reduced pancreatic beta cells

Organism: Homo sapiens
Source: DisGeNET, all sources
Class: Finding

Score 0.1 to 0.3 (7):
GCK, INS, PDX1, KCNJ11, STAT3, ABCC8, EIF2AK3

UMLS: C1856904
